urethral stricture
Homo sapiens, Harmonizome dataset DISEASES Text-mining Gene-Disease Association Evidence Scores

Set type: disease
Association: gene-disease associations from automated text-mining of biomedical literature
Measurement: association by text-mining

Genes (37):
- KLK3 (kallikrein related peptidase 3)
- KLHL24 (kelch like family member 24)
- CASK (calcium/calmodulin dependent serine protein kinase)
- SHC4 (SHC adaptor protein 4)
- PCLO (piccolo presynaptic cytomatrix protein)
- SCARF1 (scavenger receptor class F member 1)
- CIAPIN1 (cytokine induced apoptosis inhibitor 1)
- FAT4 (FAT atypical cadherin 4)
- CLMP (CXADR like cell adhesion molecule)
- SIRPA (signal regulatory protein alpha)
- MVD (mevalonate diphosphate decarboxylase)
- MEMO1 (mediator of cell motility 1)
- ZBTB48 (zinc finger and BTB domain containing 48)
- PCYT1A (phosphate cytidylyltransferase 1A, choline)
- ZNF135 (zinc finger protein 135)
- ECI1 (enoyl-CoA delta isomerase 1)
- PIDD1 (p53-induced death domain protein 1)
- GRAP (GRB2 related adaptor protein)
- MMP25 (matrix metallopeptidase 25)
- ADD1 (adducin 1)
- JPT1 (Jupiter microtubule associated homolog 1)
- LIG4 (DNA ligase 4)
- COLQ (collagen like tail subunit of asymmetric acetylcholinesterase)
- MC4R (melanocortin 4 receptor)
- NDUFS7 (NADH:ubiquinone oxidoreductase core subunit S7)
- FECH (ferrochelatase)
- SCN8A (sodium voltage-gated channel alpha subunit 8)
- XRCC3 (X-ray repair cross complementing 3)
- CD1C (CD1c molecule)
- IKBKG (inhibitor of nuclear factor kappa B kinase regulatory subunit gamma)
- RAD51 (RAD51 recombinase)
- XRCC1 (X-ray repair cross complementing 1)
- APOLD1 (apolipoprotein L domain containing 1)
- CXCR3 (C-X-C motif chemokine receptor 3)
- ERCC2 (ERCC excision repair 2, TFIIH core complex helicase subunit)
- AMH (anti-Mullerian hormone)
- CCN2 (cellular communication network factor 2)
